# Supporting_cell

Organism: Homo sapiens
Source: Enrichr library Jensen TISSUES
Set type: genes or proteins expressed in a tissue or cell type
Resource: http://tissues.jensenlab.org/

Genes (30):
- ATOH1 (atonal bHLH transcription factor 1)
- CASP3 (caspase 3)
- CDKN1B (cyclin dependent kinase inhibitor 1B)
- CHGA (chromogranin A)
- CREM (cAMP responsive element modulator)
- CYP11A1 (cytochrome P450 family 11 subfamily A member 1)
- DAZ1 (deleted in azoospermia 1)
- DAZL (deleted in azoospermia like)
- DDX4 (DEAD-box helicase 4)
- DSPP (dentin sialophosphoprotein)
- ENO2 (enolase 2)
- GFRA1 (GDNF family receptor alpha 1)
- GJB2 (gap junction protein beta 2)
- GJB6 (gap junction protein beta 6)
- GNRH1 (gonadotropin releasing hormone 1)
- HES5 (hes family bHLH transcription factor 5)
- JAG1 (jagged canonical Notch ligand 1)
- LDHC (lactate dehydrogenase C)
- NOTCH1 (notch receptor 1)
- OMP (olfactory marker protein)
- POU4F3 (POU class 4 homeobox 3)
- POU5F1 (POU class 5 homeobox 1)
- PRM1 (protamine 1)
- SOX2 (SRY-box transcription factor 2)
- STAR (steroidogenic acute regulatory protein)
- STRA8 (stimulated by retinoic acid 8)
- SYP (synaptophysin)
- TNP1 (transition protein 1)
- TNP2 (transition protein 2)
- ZBTB16 (zinc finger and BTB domain containing 16)
